SLC13A5 (Homo sapiens): relations recorded in curated interaction databases

SLC13A5 interacts with ADAMTSL4 (IntAct/BioGRID) [PMID 32296183]; CD79A (IntAct/BioGRID) [PMID 32296183]; CYSRT1 (IntAct/BioGRID) [PMID 32296183]; EEF1A2 (IntAct/BioGRID) [PMID 28514442, 33961781]; EGFR (BioGRID) [PMID 28065597]; GJA8 (IntAct/BioGRID) [PMID 32296183]; GOLM1 (IntAct/BioGRID) [PMID 32296183]; KLHL20 (BioGRID) [PMID 32296183]; KRTAP1-3 (IntAct/BioGRID) [PMID 32296183]; KRTAP10-8 (IntAct/BioGRID) [PMID 32296183]; KRTAP11-1 (IntAct/BioGRID) [PMID 32296183]; KRTAP12-2 (IntAct/BioGRID) [PMID 32296183]; KRTAP12-3 (IntAct/BioGRID) [PMID 32296183]; KRTAP3-2 (IntAct/BioGRID) [PMID 32296183]; KRTAP5-2 (IntAct/BioGRID) [PMID 32296183]; KRTAP5-9 (IntAct/BioGRID) [PMID 32296183]; KRTAP9-2 (IntAct/BioGRID) [PMID 32296183]; KRTAP9-3 (IntAct/BioGRID) [PMID 32296183]; KRTAP9-8 (IntAct/BioGRID) [PMID 32296183]; MDFI (IntAct/BioGRID) [PMID 32296183].